Organism: Mus musculus
Source: Alliance of Genome Resources disease annotations
Evidence codes: IEA electronic annotation

Associated genes (1):
- Unc45b (unc-45 myosin chaperone B): implicated via orthology, IEA based on UNC45B (Hsa)

Disease: cataract 43
A cataract that has material basis in heterozygous mutation in the UNC45B gene on chromosome 17q12.
Identifier: DOID:0110259
Synonyms: CTRCT43
Parent terms: is a autosomal dominant disease; is a cataract
